Organism: Mus musculus
Source: Enrichr library MGI Mammalian Phenotype 2017
Set type: genes associated with a phenotype

Genes (77):
- Apaf1 (apoptotic peptidase activating factor 1)
- Apc2 (APC regulator of WNT signaling pathway 2)
- Astn1 (astrotactin 1)
- Atp7a (ATPase, copper transporting, alpha polypeptide)
- B3gnt2 (UDP-GlcNAc:betaGal beta-1,3-N-acetylglucosaminyltransferase 2)
- Bbs1 (Bardet-Biedl syndrome 1)
- Bcl2l1 (BCL2-like 1)
- Bdnf (brain derived neurotrophic factor)
- Braf (B-Raf proto-oncogene, serine/threonine kinase)
- Btg1 (BTG anti-proliferation factor 1)
- Caprin1 (cell cycle associated protein 1)
- Cdk5rap2 (CDK5 regulatory subunit associated protein 2)
- Chrna7 (cholinergic receptor, nicotinic, alpha polypeptide 7)
- Clp1 (CLP1, cleavage and polyadenylation factor I subunit)
- Cx3cr1 (C-X3-C motif chemokine receptor 1)
- Cit (citron)
- Dusp1 (dual specificity phosphatase 1)
- Elavl4 (ELAV like RNA binding protein 4)
- Eml1 (echinoderm microtubule associated protein like 1)
- Epm2a (epilepsy, progressive myoclonic epilepsy, type 2 gene alpha)
- Erbb3 (erb-b2 receptor tyrosine kinase 3)
- G3bp1 (G3BP stress granule assembly factor 1)
- Gfra3 (glial cell line derived neurotrophic factor family receptor alpha 3)
- Gpx1 (glutathione peroxidase 1)
- Gstm5 (glutathione S-transferase, mu 5)
- Hax1 (HCLS1 associated X-1)
- Igf1 (insulin-like growth factor 1)
- Il34 (interleukin 34)
- Insm1 (insulinoma-associated 1)
- Kdm2a (lysine (K)-specific demethylase 2A)
- Kidins220 (kinase D-interacting substrate 220)
- Kif20b (kinesin family member 20B)
- Kras (Kras proto-oncogene, GTPase)
- Lancl1 (LanC (bacterial lantibiotic synthetase component C)-like 1)
- Lbr (lamin B receptor)
- Lig4 (ligase IV, DNA, ATP-dependent)
- Mboat7 (membrane bound O-acyltransferase domain containing 7)
- Mcph1 (microcephaly, primary autosomal recessive 1)
- Mir124a-1 (microRNA 124a-1)
- Mks1 (MKS transition zone complex subunit 1)
- Nova1 (NOVA alternative splicing regulator 1)
- Nr4a3 (nuclear receptor subfamily 4, group A, member 3)
- Oxr1 (oxidation resistance 1)
- Pafah1b1 (platelet-activating factor acetylhydrolase, isoform 1b, subunit 1)
- PCDHG
- Pink1 (PTEN induced putative kinase 1)
- Pitx3 (paired-like homeodomain transcription factor 3)
- Plp2 (proteolipid protein 2)
- Polb (polymerase (DNA directed), beta)
- Ppt2 (palmitoyl-protein thioesterase 2)
- Prkn (parkin RBR E3 ubiquitin protein ligase)
- Prnp (prion protein)
- Rbl2 (RB transcriptional corepressor like 2)
- Rel (Rel proto-oncogene, NFKB subunit)
- Rela (Rela proto-oncogene, NFKB subunit)
- Ret (ret proto-oncogene)
- Rps7 (ribosomal protein S7)
- S1pr1 (sphingosine-1-phosphate receptor 1)
- Sarm1 (sterile alpha and HEAT/Armadillo motif containing 1)
- Six1 (sine oculis-related homeobox 1)
- Slc18a1 (solute carrier family 18 (vesicular monoamine), member 1)
- Sox11 (SRY (sex determining region Y)-box 11)
- Sumf1 (sulfatase modifying factor 1)
- Tal1 (T cell acute lymphocytic leukemia 1)
- TP53BP2
- Trp73 (transformation related protein 73)
- Tubb2b (tubulin, beta 2B class IIB)
- Uggt1 (UDP-glucose glycoprotein glucosyltransferase 1)
- Usp14 (ubiquitin specific peptidase 14)
- Vegfa (vascular endothelial growth factor A)
- Xrcc2 (X-ray repair complementing 2)
- Xrcc4 (X-ray repair complementing 4)
- Xrcc5 (X-ray repair complementing 5)
- Xrcc6 (X-ray repair cross complementing 6)
- Zbtb18 (zinc finger and BTB domain containing 18)
- Zdhhc13 (zinc finger, DHHC domain containing 13)
- Zdhhc17 (zinc finger, DHHC domain containing 17)

Set: MP:0003203 increased neuron apoptosis
